cerebral artery occlusion
Homo sapiens, Harmonizome dataset DISEASES Text-mining Gene-Disease Association Evidence Scores

Set type: disease
Association: gene-disease associations from automated text-mining of biomedical literature
Measurement: association by text-mining

Genes (28):
- PLAT (plasminogen activator, tissue type)
- CTPS1 (CTP synthase 1)
- SNAP25 (synaptosome associated protein 25)
- ADNP (activity dependent neuroprotector homeobox)
- MRS2 (magnesium transporter MRS2)
- ADORA2A (adenosine A2a receptor)
- PEPD (peptidase D)
- OLIG2 (oligodendrocyte transcription factor 2)
- CST7 (cystatin F)
- SLC12A3 (solute carrier family 12 member 3)
- IL4R (interleukin 4 receptor)
- CASP3 (caspase 3)
- OR4F29 (olfactory receptor family 4 subfamily F member 29)
- CBL (Cbl proto-oncogene)
- MAG (myelin associated glycoprotein)
- GRIN2B (glutamate ionotropic receptor NMDA type subunit 2B)
- RBFOX3 (RNA binding fox-1 homolog 3)
- ANGPT1 (angiopoietin 1)
- ITGAL (integrin subunit alpha L)
- PDE5A (phosphodiesterase 5A)
- GPX1 (glutathione peroxidase 1)
- GDNF (glial cell derived neurotrophic factor)
- NFKBIA (NFKB inhibitor alpha)
- MMP9 (matrix metallopeptidase 9)
- MAPK8 (mitogen-activated protein kinase 8)
- PROM1 (prominin 1)
- HDAC9 (histone deacetylase 9)
- CD34 (CD34 molecule)
